gga-miR-6555-3p
Gallus gallus, miRDB v6.0

Method: targets predicted by MirTarget, scored from 50 to 100; a score above 80 is most likely real

Predicted targets, score 80 to 90 (26):
AGO3, ARL13B, CARD8, CD83, CHIC2, DAB1, DCBLD2, DEPTOR, EBF3, IYD, LOC107053246, LOC427545, LZTS3, MINA, NFX1, NPSR1, PBLD, PTPRR, REEP3, SCN1A, SEPTIN7, SH2D2A, SLC44A5, ST3GAL1, TMEM184C,
VDAC3

Predicted targets, score 90 to 100 (9):
- ATAD2B (ATPase family, AAA domain containing 2B)
- CADPS (calcium dependent secretion activator)
- LOC418414 (uncharacterized LOC418414)
- NR2C2 (nuclear receptor subfamily 2 group C member 2)
- PPM1E (protein phosphatase, Mg2+/Mn2+ dependent 1E)
- PPP3R1 (protein phosphatase 3 regulatory subunit B, alpha)
- PTPRK (protein tyrosine phosphatase, receptor type K)
- SEC63 (SEC63 homolog, protein translocation regulator)
- SERPINB2 (serpin family B member 2)

Transcript models since retired from RefSeq, score 80 or more (25):
- XM_015302418
- XM_015291267
- XM_015291265
- XM_015284454
- XM_015284456
- XM_015275131
- XM_004936759
- XM_015291257
- XM_015291260
- XM_015291266
- XM_015302424
- XM_015302422
- XM_015302414
- XM_015289023
- XM_004936761
- XM_015291264
- XM_015291261
- XM_015289027
- XM_004941933
- XM_015291262
- XM_015289737
- XM_015291259
- XM_015291258
- XM_015284453
- XM_015291263
